neutral L-amino acid transmembrane transporter activity
Bos taurus, Gene Ontology annotations

Enables the transfer of neutral L-amino acids from one side of a membrane to the other. Neutral amino acids have side chains with no charge at pH 7.3.

Identifier: GO:0015175
Synonyms: neutral amino acid transmembrane transporter activity
Parent terms: is a amino acid transmembrane transporter activity
Child terms with annotated genes: 3-sulfino-L-alanine: proton, glutamate antiporter activity (2); beta-alanine transmembrane transporter activity (1); neutral L-amino acid:sodium symporter activity (6); L-valine transmembrane transporter activity (1); L-asparagine transmembrane transporter activity (6); L-glutamine transmembrane transporter activity (8); glycine transmembrane transporter activity (9); L-isoleucine transmembrane transporter activity (2); L-leucine transmembrane transporter activity (3); L-proline transmembrane transporter activity (4); L-threonine transmembrane transporter activity (1); alanine transmembrane transporter activity (10); L-cysteine transmembrane transporter activity (2); neutral L-amino acid:sodium:chloride symporter activity (1); broad specificity neutral L-amino acid:basic L-amino acid antiporter activity (1)
Aspect: molecular function
Evidence codes: IBA biological aspect of ancestor; IEA electronic annotation; ISS sequence or structural similarity

Genes annotated directly (4):
- SLC1A5 (solute carrier family 1 member 5): enables, IBA; IEA
- SLC38A2 (solute carrier family 38 member 2): enables, ISS; IEA
- SLC43A1 (solute carrier family 43 member 1): enables, IBA; IEA
- SLC6A19 (solute carrier family 6 member 19): enables, IBA; IEA

Genes annotated directly: enables, IEA (5):
E1BHC0, SLC1A4, SLC6A20, SLC7A10, SLC7A9

Genes annotated directly: enables, IBA (4):
SLC43A2, SLC1A7, SLC7A8, SLC1A3

Further genes annotated to more specific terms (21):
- MFSD12 (major facilitator superfamily domain containing 12)
- SFXN1 (sideroflexin 1)
- SLC1A1 (solute carrier family 1 member 1)
- SLC25A12 (solute carrier family 25 member 12)
- SLC25A13 (solute carrier family 25 member 13)
- SLC25A38 (solute carrier family 25 member 38)
- SLC32A1 (solute carrier family 32 member 1)
- SLC36A1 (solute carrier family 36 member 1)
- SLC36A2 (solute carrier family 36 member 2)
- SLC36A4 (solute carrier family 36 member 4)
- SLC38A1 (solute carrier family 38 member 1)
- SLC38A3 (solute carrier family 38 member 3)
- SLC38A5 (solute carrier family 38 member 5)
- SLC38A6 (solute carrier family 38 member 6)
- SLC38A7 (solute carrier family 38 member 7)
- SLC38A9 (solute carrier family 38 member 9)
- SLC6A15 (solute carrier family 6 member 15)
- SLC6A17 (solute carrier family 6 member 17)
- SLC6A5 (solute carrier family 6 member 5)
- SLC6A6 (solute carrier family 6 member 6)
- SLC6A9 (solute carrier family 6 member 9)
